Transcription factor: ZNF354C (zinc finger protein 354C)
Species: Homo sapiens
Database: DoRothEA, low-confidence levels D and E
Confidence scale: A (highest, curated) to E (lowest, predicted from motifs or co-expression)

Confidence E, negative mode of regulation (358):
AASS, ABRAXAS1, ADNP, AFF1, AGL, AGO3, AKAP11, ALG10B, ALS2, ANGPT1, ANKAR, ANKFY1, ANKRD26, ANKRD36, ANKRD44, ANKRD6, AP2S1, APH1B, APPBP2, ARID4A, ARL10, ARNT, ASH1L, ATP6V1F, ATRX,
AURKAIP1, BACE1, BBIP1, BBOF1, BBX, BIVM, BLTP1, BMPR1A, BOD1L1, BPTF, BRD3, BRWD1, CAPN7, CAPS2, CARF, CASD1, CASP8AP2, CCDC39, CCDC82, CCP110, CDS2, CENPC, CEP120, CEP126, CEP192,
CEP290, CEP295, CEP350, CEP68, CFLAR, CHD9, CHIC1, CILK1, CLASP1, CLASP2, CLTB, CNTLN, CNTRL, COPE, COX11, CPLANE1, CRTC3, CRYZL1, CUL5, CYP2U1, DCAF17, DCBLD2, DDHD1, DDHD2, DDX17,
DENND11, DENND4C, DHX57, DIP2C, DIS3L, DMTF1, DNAAF9, DNAJB14, DNAJC13, DNAL1, DOP1A, DPP8, DPY19L4, DSTYK, DTWD1, DYNC1LI2, DYNC2H1, EDRF1, EIF2AK2, ERCC4, ERCC6L2, ETAA1, EVC, FAM13B, FAM161A,
FAM184A, FAM76B, FAM8A1, FAN1, FAT4, FBXO30, FER, FNDC3A, FOXJ2, FRS2, GABPA, GIT2, GNPDA2, GOLGA8S, GOLGB1, GOPC, GPALPP1, GPATCH2L, GPATCH8, GPRASP1, HAUS3, HCFC2, HECTD2, HELZ, HERC1,
ICE1, INPP4A, INTU, IPO9, ITSN1, JAK2, KANSL1L, KAT6B, KIDINS220, KLHDC1, KLHL20, KLHL42, KMT2A, KMT5B, KPNA5, KRIT1, LATS1, LCA5, LRCH3, LRP6, MAP3K12, MAP9, MARF1, MBD5, MBTD1,
MBTPS1, MCM3AP, MED23, MEF2A, METTL14, METTL8, MGA, MICU3, MIGA1, MLH3, MLLT10, MRE11, MRTFB, MTMR9, MTR, MTX3, MYO9A, MYSM1, NBPF12, NDUFS6, NEK9, NHLRC2, NHLRC3, NR2C1, NR2C2,
NUDT6, NUP133, NUP54, PABPC5, PDPR, PEG3, PEX1, PHC3, PHF2, PHIP, PIK3C2A, PKD2, PLEKHH2, PMS1, POLI, POLK, PRDM11, PRDM2, PRKD3, PRTG, PSIP1, PTPN21, PYGO1, QSER1, RAB11FIP2,
RBFOX2, RBPJ, RBSN, RICTOR, RIF1, RIMKLB, RNF146, RNF217, RNF38, RNPC3, RPS6KC1, RRAGB, RSBN1L, RSF1, RTTN, RUFY2, RUNX1T1, RYK, SACS, SALL2, SAP30L, SASS6, SAXO6, SCAF11, SCRN1,
SEC22C, SENP7, SF3B1, SHPRH, SKIC3, SMAD4, SMAD5, SPATA25, SPIN3, STARD9, STAT5B, SYNJ2BP, TARS3, TASOR, TBCEL, THAP6, THUMPD1, TMEM11, TMEM170B, TMEM237, TMEM67, TMTC3, TNKS, TNRC6A, TOGARAM1,
TOR1AIP1, TPR, TRAPPC11, TRIM23, TRIM44, TRMT10B, TRPC1, TRPM7, TSC1, TSLIG2, TSPYL4, TTBK2, TTC21B, TTC28, TUB, TYW3, U2SURP, UBE2Q2, UBR3, UBR5, UBXN7, ULK2, USP33, USP44, USP48,
VAMP4, VEZF1, VIRMA, VPS13B, VPS13C, WASF3, WASHC4, WDR17, WDR19, WDR35, WDR48, ZBTB26, ZBTB37, ZBTB4, ZBTB41, ZBTB44, ZC3H13, ZC3H6, ZCCHC4, ZDBF2, ZDHHC17, ZFHX3, ZFP28, ZFP30, ZFP37,
ZFP82, ZFP90, ZFYVE16, ZKSCAN8, ZMYND11, ZNF112, ZNF134, ZNF136, ZNF148, ZNF175, ZNF181, ZNF182, ZNF197, ZNF221, ZNF225, ZNF235, ZNF25, ZNF251, ZNF280D, ZNF302, ZNF304, ZNF333, ZNF347, ZNF37A, ZNF382,
ZNF397, ZNF420, ZNF426, ZNF441, ZNF445, ZNF461, ZNF470, ZNF471, ZNF501, ZNF507, ZNF510, ZNF532, ZNF549, ZNF566, ZNF568, ZNF569, ZNF583, ZNF585A, ZNF615, ZNF621, ZNF641, ZNF660, ZNF677, ZNF699, ZNF701,
ZNF708, ZNF737, ZNF75D, ZNF765, ZNF780A, ZNF84, ZSCAN12, ZSCAN29
